Cell type: Plasma cell, Lung, Lung Cancer
Species: Homo sapiens
Database: CellMarker 2.0
Cell Ontology: CL:0000786
Papers: Lung cancer scRNA-seq and lipidomics reveal aberrant lipid metabolism for early-stage diagnosis. Science translational medicine 2022 (PMID 35108060) | Single-Cell RNA Sequencing in Lung Cancer: Revealing Phenotype Shaping of Stromal Cells in the Microenvironment. Frontiers in immunology 2022 (PMID 35126365)
Tissue: Lung
Condition: Lung Cancer

Marker genes (5):
- CD38 (CD38 molecule): review (PMID 35126365)
- IGHG1 (immunoglobulin heavy constant gamma 1 (G1m marker)): review (PMID 35126365)
- IGHG4 (immunoglobulin heavy constant gamma 4 (G4m marker)): review (PMID 35126365)
- MZB1 (marginal zone B and B1 cell specific protein): experiment (PMID 35108060)
- TNFRSF17 (TNF receptor superfamily member 17): review (PMID 35126365)
